Organism: Homo sapiens
Source: miEAA, GO Annotations indirect mature

microRNAs (67):
- hsa-miR-940
- hsa-miR-6080
- hsa-miR-6729-5p
- hsa-miR-4516
- hsa-miR-3154
- hsa-miR-6077
- hsa-miR-6893-5p
- hsa-miR-7515
- hsa-miR-6789-3p
- hsa-miR-4499
- hsa-miR-5692a
- hsa-miR-4708-5p
- hsa-miR-6512-3p
- hsa-miR-98-5p
- hsa-miR-3681-5p
- hsa-miR-101-3p
- hsa-miR-501-5p
- hsa-miR-873-3p
- hsa-miR-4477a
- hsa-miR-143-3p
- hsa-miR-6507-5p
- hsa-miR-661
- hsa-miR-342-5p
- hsa-miR-766-3p
- hsa-miR-3160-3p
- hsa-miR-582-5p
- hsa-miR-874-5p
- hsa-miR-615-3p
- hsa-miR-548at-5p
- hsa-miR-568
- hsa-miR-5703
- hsa-miR-34b-5p
- hsa-miR-329-5p
- hsa-miR-6770-5p
- hsa-miR-939-3p
- hsa-miR-6849-5p
- hsa-miR-6806-5p
- hsa-miR-4531
- hsa-miR-4770
- hsa-miR-4434
- hsa-miR-6088
- hsa-miR-6511a-5p
- hsa-miR-449c-5p
- hsa-miR-7703
- hsa-miR-6849-3p
- hsa-miR-122b-5p
- hsa-miR-9500
- hsa-miR-4793-3p
- hsa-miR-652-3p
- hsa-miR-4649-5p
- hsa-miR-4252
- hsa-miR-193b-5p
- hsa-miR-6840-3p
- hsa-miR-1910-3p
- hsa-miR-508-5p
- hsa-miR-1827
- hsa-miR-4487
- hsa-miR-4486
- hsa-miR-6124
- hsa-miR-6808-5p
- hsa-miR-142-3p
- hsa-miR-6720-5p
- hsa-miR-558
- hsa-miR-151a-3p
- hsa-miR-101-5p
- hsa-miR-648
- hsa-miR-2682-5p

microRNA set: nucleolus organization (GO:0007000)
